# CEP170B

Organism: Homo sapiens
Source: Harmonizome dataset Pathway Commons Protein-Protein Interactions
Set type: interacting protein
Association: protein-protein associations from low-throughput or high-throughput protein-protein interaction data
Measurement: association by data aggregation

centrosomal protein 170B.  (NCBI Entrez Gene Database, 283638)

Genes (202):
ABLIM1, AGAP3, AGL, AMOT, AMPD2, ARAF, ARHGEF2, BAD, BAIAP2, BAIAP2L1, BEGAIN, BLTP3B, BRAF, CAMKK1, CBL, CCDC6, CCSER2, CDC25C, CDC42EP1, CDK16, CDK17, CDK18, CEP170, CEP192, CHEK1,
CLASP1, CLASP2, CNTROB, CPAP, CRTC2, CRTC3, CYFIP2, CYLD, DDX6, DENND1A, DENND4A, DENND4C, DFFA, DMTN, DOCK11, ECPAS, EDC3, EIF4E2, EIF4EBP1, EPB41L3, EXO1, FGFR1OP2, FLCN, FNIP1, FOXO3,
FRYL, GAPVD1, GARRE1, GFOD1, GFPT1, GIGYF1, GIGYF2, GRIP1, GYG1, GYS1, HDAC4, HDAC5, HDAC6, HDAC7, HERC2, HGS, IRS2, IRS4, KIAA0930, KIAA1671, KIF1B, KIF1C, KIFC3, KLC2, KLC4,
KSR1, LARP1, LIMA1, LMO7, LUZP1, MAP2K1, MAP2K2, MAP3K2, MAP3K5, MAP3K6, MARK1, MARK2, MARK3, MAST2, MAST3, MLF2, MOB4, MTMR12, MTREX, NADK, NAV1, NCKAP1, NCKIPSD, NELFA, NELFB,
NEURL4, NF1, NHSL3, OFD1, PAK4, PARP8, PARS2, PCM1, PCYT1A, PFKFB2, PHLDB2, PI4KB, PIK3C2A, PIK3CG, PKP2, PLEKHA5, PLEKHA7, PPFIA1, PPFIBP1, PPM1H, PPP2R5D, PRKAA1, PRKAA2, PRKAB2, PRKAG1,
PRKAG2, PTPN13, PTPN14, PUM1, R3HDM1, R3HDM2, RAB11FIP1, RAB11FIP2, RABEP1, RABGEF1, RAF1, RALGAPA1, RALGAPB, RALGPS2, RALY, RAPGEF6, RASAL2, RB1CC1, REEP4, RICTOR, RTKN, SACK1B, SAMD4A, SAMD4B, SH3PXD2A,
SH3RF1, SH3RF3, SHKBP1, SHROOM3, SIKE1, SIPA1L3, SLMAP, SMC1A, SNAPIN, SORBS1, SORBS2, SRGAP2, SSBP1, STAM, STIM1, STIM2, STK3, STK4, STRIP1, STRN, STRN3, STRN4, SUMO1, TAB1, TANC2,
TBC1D1, TBC1D22A, TBC1D22B, TBC1D4, TBC1D5, TP53BP2, TPD52L1, TRIM32, TSC2, TTC28, UBC, ULK1, USP54, USP8, VIPAS39, VPS33B, WDR62, WNK1, YWHAB, YWHAE, YWHAG, YWHAH, YWHAQ, YWHAZ, ZCCHC8,
ZFP36L2, ZNF106

Link: http://www.ncbi.nlm.nih.gov/gene/283638
